Transcription factor: FOXD1 (forkhead box D1)
Species: Homo sapiens
Database: ChEA3 tissue library, heart
Content: genes co-expressed with the factor in samples of this tissue

Co-expressed genes (300):
BANK1, SLC7A4, RBP5, ZNF239, PACC1, ESPNL, RP4-673D20.3, GP1BA, RGSL1, KRT8P42, WNT4, RPSAP52, FKBP1C, KRT8P50, KRT8P13, KRT83, KRT8P37, GOLM2P1, RPL23AP75, DRC1, FAM170A, MCHR1, SLC25A1P1, AC009120.8, RP11-146F11.3,
KRT8P34, OR2T3, RP11-359P18.7, OR5M7P, RP11-510M2.4, KRT8P21, MUCL1, OR10G9, VN1R64P, HDGFL1, OR2T34, GPR32, DBX1, GLRA4, MARK2P17, CYP4F22, WDR87, SYCN, RP11-209D20.2, AC018442.1, FEN1P1, CHRNB2, RP11-578F21.4, CALHM4, COL6A5,
GPR88, HSPA8P5, NWD1, RP11-334L9.1, NMUR2, RP11-482L11.1, TRPM8, AMER2, SLC13A3, TESK2, SPATA33, MIA2, ADAMTS17, RP11-713H12.2, SEC14L4, BSN, FAM186B, RTN4RL2, FAM227B, OSM, ADAMTS7P3, ELMOD1, SH2D4B, HOXA11, SORCS2,
OPRK1, DHRS2, TTLL11, RGL4, FPR2, NFKBID, TLCD3B, TAGAP, ZNF596, TRPV3, SLC6A20, SNX20, SLAMF6, LBX2, C7orf25, ZNF177, SLC10A6, STPG1, TTLL10, ABHD1, CYP27C1, HTN1, TMEM218, PTPN6, SLC35D4,
PABPC5, DPY19L2P3, F2, SLC14A2, GMEB2, CCHCR1, ZNF350, CTNNA2, DNALI1, QTRT2, ZNF112, SLC25A38, SLC35E2A, MED19, RPH3AL, GLB1L3, KXD1, APBA1, STK31, PPP1R1B, PTPRN2, NCR3LG1, NECTIN3, ZNF584, NACAD,
FIGNL2, WDFY4, LRAT, THSD1, EVC2, GRID2, CYP4F29P, RSKR, ALOX5AP, EPHB6, HOMER2, CUX2, KLHL29, PRKCD, SYK, MAPK13, MC1R, SLC25A25, TRAPPC4, NIF3L1, LEO1, BIN2, AGPAT3, CEP128, CHST14,
SALL4P5, IDH3B, LRRC8C, MRPS5, CPT1C, ZMIZ2, APLF, H4C1, ZNF513, WDR72, OLA1P3, TMEM200C, KRT8P46, MLLT3, CDR2, STX11, UVRAG, PANK2, ZNF414, RIC3, CFI, CLEC16A, SLC11A2, PLPP2, SPAG16,
EDC4, ERCC6, KBTBD6, NANOG, KIF3C, CYP17A1, AC087499.5, INTS7, PKD1P6, OSBP2, MYBL1, TRAF4, DIP2A, IFIT2, HERC2P9, RNF19B, RSAD2, MOB2, GTPBP1, RPGR, FKBP1A, CACTIN, CSK, NFATC1, TARBP2,
ALG1L1P, ELFN1, WRNIP1, GTF2E2, SNW1, DAPK3, CARD14, SAMD9, CC2D2A, GABBR2, AFTPH, RIOX2, NPTXR, CCDC82, WFDC1, PCGF1, MTF1, EEF1E1, TBCK, ROCK1P1, PLCB2, CRLF3, STAG3L2, ZBTB46, SLC9A6,
LGI4, FAR2P1, KEAP1, SCNM1, RP11-5P22.1, RASEF, PPIAP25, MEN1, FHOD1, ADGRF1, STAMBP, IKZF3, STAB2, RAB3D, RGS2, MYD88, WRAP53, SNX14, MR1, NUP42, DGKA, MGST1, PXK, SEMA7A, ADGRA3,
SMAD7, ZDHHC18, RAG2, NAB2, HCLS1, TRIM47, C5AR1, C15orf61, SLC6A9, PRDM5, TAP2, CAPN10, REXO1L6P, TRIM22, B4GALNT2, GOLGA6L4, CYP3A5, KAT7, NUP54, ACSM2B, ACSM2A, ADH1A, SCARA3, PRSS3, SLC9A8,
RASSF2, ZNF639, TMUB1, KATNBL1, LAMC2, AGBL4, TTC6, RUBCN, KDM4A, ZNF671, ARSJ, XAF1, DTNA, DNAJC1, OPN4, SCRN3, FEN1, MINK1, TPRG1L, FAM184A, IRX3, FAIM2, DMWD, GOLGA6C, PRSS22
